Organism: Homo sapiens
Source: miEAA, NPInter mature

microRNAs (4):
hsa-miR-92a-1-5p hsa-miR-92b-3p hsa-miR-25-3p hsa-miR-363-5p

microRNA set: NONHSAG015217
